Gene set: Anorchia
Species: Homo sapiens
Database: Enrichr library Rare Diseases AutoRIF ARCHS4 Predictions
Set type: genes associated with a disease
Resource: https://amp.pharm.mssm.edu/geneshot/

Genes (200):
ABAT, AC006116.14, AC138969.4, ACAP3, ACIN1, ACOX2, ACSM2A, ACSM2B, ACSM5, ACSS1, ADH1A, ADH6, AFM, AGT, AGXT, AKR1C4, ALB, ALDH4A1, AMBP, AMDHD1, AMH, AMHR2, ANG, ANGPTL3, AOX1,
APOA2, APOA5, APOC3, APOH, APOM, ASGR1, ASGR2, ATN1, ATXN2L, BAHCC1, BRPF3, BTBD2, C3P1, C4A, C4B, C5, C6, C7, C8A, C8B, C9, CFI, CIC, CIMIP2B, CITED1,
CLEC4M, CPB2, CPSF1, CROCC, CYP11A1, CYP11B1, CYP21A2, CYP2A6, CYP2C8, CYP2C9, CYP2E1, CYP4A11, CYP8B1, DHH, DVL3, EP400, EPHX1, ETNK2, F11, F2, F7, F9, FATE1, FBRS, FBRSL1,
FDXR, FGA, FGB, FGG, FGL1, FOXP4, FTCD, GATA4, GATA5, GATM, GJB1, GRAMD1B, GSE1, GSTA1, H1-10, H6PD, HAO1, HCFC1, HGFAC, HPD, HPN, HPR, HPX, HS6ST1, INHA,
INHBB, ITGA9, ITIH1, ITIH3, ITIH4, KNG1, LENG8, MAN2C1, MAPK8IP3, MAT1A, MBL2, MGRN1, MOV10, MSI2, MST1, MST1P2, MTA1, MTCL2, MTSS2, NCOR2, NPIPA1, NR5A1, NRK, NUMA1, OBSL1,
ORM1, ORM2, PAH, PCSK6, PCYT2, PEG3, PKD1, PKD1P1, PKD1P6, PLCG1, PLG, PLGLB2, PLXNB1, POR, PPP6R2, PROC, PRODH2, PRR12, PRRC2A, PRRC2B, PTOV1, REEP6, RERE, REXO1, RGN,
RIMS4, RP11-1212A22.1, RP11-958N24.1, RP5-966M1.6, SAA4, SBF1, SCAP, SCARB1, SERPINA5, SERPIND1, SERPINF1, SERPINF2, SGSM2, SH2B1, SLC13A5, SLC17A9, SLC22A1, SLC23A2, SLC25A29, SLC25A47, SLC26A1, SLC38A3, SLCO1B1, SMLR1, SNRNP70,
SORBS3, SPG7, SRCAP, SREBF2, SRRM2, STAR, SULT2A1, SYNGAP1, TAF1C, TAOK2, TF, TMEM259, TMEM26, TMEM94, TMPRSS6, TMT1A, TNRC18, TSC2, UGT1A3, UGT1A4, UGT2B10, UGT2B7, VTN, WDR90, ZC3H7B
